Organism: Homo sapiens
Source: Harmonizome dataset CTD Gene-Chemical Interactions
Set type: chemical
Association: gene-chemical associations by manual literature curation
Measurement: association by literature curation

Genes (7):
CALCA, CREB1, BDNF, NGF, CACNA1F, DRD2, FOS

Gene set: 3-Pyridinecarboxylic acid, 1,4-dihydro-2,6-dimethyl-5-nitro-4-(2-(trifluoromethyl)phenyl)-, Methyl ester
Link: http://ctdbase.org/detail.go?type=chem&acc=D001498
